Set: HNRNPA3
Species: Homo sapiens
Database: Enrichr library huMAP
Set type: proteins that physically interact with the named protein or belong to its complex
Resource: http://proteincomplexes.org/

Genes (9):
HNRNPA2B1, ZNF326, SAFB, HNRNPH1, HNRNPH2, SYNCRIP, HNRNPH3, HNRNPK, HNRNPR
